Organism: Homo sapiens
Source: Enrichr library Rummagene transcription factors
Set type: gene sets mined from supplementary tables of open-access papers
Resource: https://rummagene.com/

Genes (30):
- ACTN3 (actinin alpha 3)
- ADGRG3 (adhesion G protein-coupled receptor G3)
- CCL18 (C-C motif chemokine ligand 18)
- CCL3 (C-C motif chemokine ligand 3)
- CCL3L1 (C-C motif chemokine ligand 3 like 1)
- CCL3L3 (C-C motif chemokine ligand 3 like 3)
- CCL4 (C-C motif chemokine ligand 4)
- CCL4L1 (C-C motif chemokine ligand 4 like 1)
- CCL4L2 (C-C motif chemokine ligand 4 like 2)
- CCL8 (C-C motif chemokine ligand 8)
- CHIC2 (cysteine rich hydrophobic domain 2)
- CMIP (c-Maf inducing protein)
- CORO1C (coronin 1C)
- CSF2RB (colony stimulating factor 2 receptor subunit beta)
- FCGR2A (Fc gamma receptor IIa)
- FFAR3 (free fatty acid receptor 3)
- GPR27 (G protein-coupled receptor 27)
- GPR3 (G protein-coupled receptor 3)
- GPR42 (G protein-coupled receptor 42)
- LIF (LIF interleukin 6 family cytokine)
- MAP7D1 (MAP7 domain containing 1)
- MCTP1 (multiple C2 and transmembrane domain containing 1)
- MS4A1 (membrane spanning 4-domains A1)
- MS4A6A (membrane spanning 4-domains A6A)
- MS4A6E (membrane spanning 4-domains A6E)
- NUP188 (nucleoporin 188)
- PER1 (period circadian regulator 1)
- PLEKHM2 (pleckstrin homology and RUN domain containing M2)
- PTPRE (protein tyrosine phosphatase receptor type E)
- SPZ1 (spermatogenic leucine zipper 1)

Gene set: PMC10363146-41598 2023 38681 MOESM1 ESM.pdf-339-SOX21 SOX21
Study: PMC10363146
